CAMK2D (calcium/calmodulin dependent protein kinase II delta)
Homo sapiens, KEA3, PhosphoNetworks.rawKSI library

Content: substrates found on protein microarrays (PhosphoNetworks)

Substrates (44):
PRKACA, CHEK2, DDX42, ZNF503, NUP133, AURKC, PRKD2, NFATC4, ATF6, PPP2R1B, MBNL3, UPK3A, CSRP3, EIF4B, LIMA1, ASAP3, OLIG3, WDR45B, TRIM48, PRKCD, EIF4H, MRPL10, BMX, POGK, NR0B2,
CHEK1, ZBTB44, FOXN3, AGER, NOC2L, FGR, PBX2, MAPK1, SFMBT1, MAGEB6, RBM17, SNRPC, HCLS1, ZNF223, ZBTB18, CTTN, RIPK3, GPBP1L1, UHMK1
